Organism: Drosophila melanogaster
Source: Alliance of Genome Resources curated wild-type expression

Genes expressed here (2):
- ap (apterous): (adult stage, in situ reporter) PMID:18403201
- ChAT (Choline acetyltransferase): (adult stage, in situ reporter) PMID:21120933

Structure: transmedullary Y neuron TmY11
Transmedullary Y wide-field neuron that terminates with fine arborizations in lobula plate layers 1 and 3, and has bleb-type arborizations in lobula layers 4 and 5, and in lobula plate layer 3. It displays both fine and bleb-type arborizations in medulla layer M3, and has only fine arborizations in medulla layer M8, M9 and M10 (Morante and Desplan, 2008; Fischbach and Dittrich, 1989). It is a cholinergic neuron (Varija Raghu et al., 2011).
Identifier: FBbt:00003829
Synonyms: TmY11
Parent terms: is a transmedullary Y neuron; is a adult cholinergic neuron; is a optic lobe wide-field columnar neuron
